Organism: Rattus norvegicus
Source: PANTHER Pathway, Enrichment Map gene sets
Note: members projected from human orthologs

Genes (4):
Ampd3, Gda, Nt5e, Xdh

Pathway: Purine metabolism
Identifier: P02769
